# ZXDC (ZXD family zinc finger C) (part 1 of 2)

Organism: Homo sapiens
Source: TFLink, small- and large-scale evidence

Targets (3832):
AAGAB, AAK1, AAMP, AAR2, AARS2, AASDH, ABCA10, ABCA12, ABCA3, ABCB7, ABCB8, ABCB9, ABCC1, ABCC11, ABCC3, ABCD3, ABCD4, ABHD11, ABHD12, ABHD16A, ABHD17B, ABHD17C, ABHD18, ABHD2, ABHD8,
ABI1, ABR, ABT1, ACAA1, ACAD10, ACADSB, ACAT1, ACBD4, ACBD5, ACBD6, ACHE, ACIN1, ACLY, ACO2, ACOT7, ACOX2, ACOX3, ACP2, ACSM1, ACSS3, ACTB, ACTR3, ACTR8, ACVR1, ADAM2,
ADAM29, ADAP2, ADAR, ADARB1, ADAT2, ADAT3, ADGRE5, ADGRF4, ADGRG1, ADGRG6, ADGRG7, ADGRL1, ADGRV1, ADIPOQ, ADK, ADNP, ADORA2A, ADPRHL1, ADRM1, ADSS2, AEN, AFF1, AFF4, AGAP1, AGAP3,
AGFG1, AGK, AGO2, AGR3, AHCTF1, AHCY, AHCYL1, AHCYL2, AHNAK, AHR, AIFM1, AIMP2, AKAP1, AKAP11, AKAP13, AKAP8, AKAP8L, AKAP9, AKNAD1, AKR1A1, AKT1, AKT2, AKTIP, ALAS1, ALCAM,
ALDH1A2, ALDH3B1, ALDH3B2, ALDH4A1, ALDH7A1, ALDOA, ALG10, ALG10B, ALG13, ALG14, ALG3, ALG5, ALKBH2, ALMS1, ALPK1, ALS2, AMBRA1, AMD1, AMN1, AMZ2, ANAPC13, ANAPC4, ANAPC5, ANK3, ANKMY1,
ANKRD1, ANKRD11, ANKRD12, ANKRD13A, ANKRD17, ANKRD2, ANKRD22, ANKRD24, ANKRD40, ANKRD40CL, ANKRD46, ANKRD49, ANKRD54, ANKUB1, ANO10, ANO8, ANP32E, ANXA2, ANXA4, ANXA9, AOPEP, AOX1, AP1AR, AP1G1, AP1G2,
AP1M2, AP2B1, AP2S1, AP3B1, AP3B2, AP3M2, AP3S1, AP3S2, AP4B1, AP4E1, AP4M1, AP5M1, APBB2, APC, APH1A, API5, APOD, APOLD1, APOOL, APPBP2, APTX, AQP5, AQR, ARAP1, ARB2A,
AREG, ARFGAP3, ARG2, ARHGAP1, ARHGAP10, ARHGAP11A, ARHGAP21, ARHGAP24, ARHGAP32, ARHGDIB, ARHGEF1, ARHGEF12, ARHGEF17, ARHGEF19, ARHGEF37, ARID1A, ARID1B, ARID2, ARID3B, ARID5B, ARIH1, ARIH2, ARL13B, ARL14EP, ARL14EPL,
ARL15, ARL4A, ARL6IP1, ARL6IP5, ARL8B, ARLN, ARMC1, ARMC7, ARMCX1, ARMCX5, ARMH3, ARNT, ARPC1A, ARPC1B, ARPC2, ARPC3, ARPC5, ARPC5L, ARPP19, ARRB2, ARRDC1, ARRDC3, ARRDC4, ARSD, ART4,
ARV1, ASB3, ASB6, ASB8, ASCC2, ASF1A, ASPH, ASPHD1, ASXL1, ASXL2, ATAD2, ATAD5, ATAT1, ATF3, ATF6, ATF7IP, ATF7IP2, ATG101, ATG12, ATG14, ATG16L1, ATG16L2, ATG4C, ATG5, ATG7,
ATIC, ATL2, ATM, ATP13A1, ATP13A4, ATP1B1, ATP2A2, ATP2B1, ATP2B4, ATP5MC2, ATP5MC3, ATP5MF, ATP5MF-PTCD1, ATP5MJ, ATP5MK, ATP5PB, ATP5PF, ATP6V0A4, ATP6V1B1, ATP6V1G1, ATP7A, ATP8B1, ATP8B2, ATR, ATXN1L,
ATXN2L, ATXN3, ATXN7, ATXN7L1, AURKA, AURKAIP1, AVPI1, B3GALNT1, B3GAT3, B3GNT2, B4GAT1, BAG4, BAG6, BAIAP2, BANF1, BANK1, BATF, BAZ1B, BAZ2A, BAZ2B, BBC3, BBIP1, BBLN, BBS1, BCAR3,
BCKDHB, BCL10, BCL11B, BCL2L11, BCL2L13, BCL2L2, BCL3, BCL7B, BCL9L, BCORL1, BDH1, BDKRB1, BDKRB2, BEGAIN, BEND6, BET1, BFAR, BFSP1, BHLHE40, BICDL1, BICRA, BICRAL, BIRC3, BIRC6, BKGD,
BLOC1S5, BLOC1S5-TXNDC5, BLTP2, BMERB1, BMF, BMP1, BMP4, BMPR1B, BMS1, BNIP1, BNIPL, BOD1L1, BOLA1, BORCS5, BORCS8, BPTF, BRAP, BRCA1, BRD2, BRD3OS, BRI3, BRI3BP, BRINP2, BRIP1, BRIX1,
BRME1, BRMS1, BRMS1L, BRWD1, BRWD3, BSG, BTAF1, BTBD10, BTC, BTG1, BTK, BYSL, BZW1, C11orf52, C11orf65, C11orf68, C11orf98, C12orf57, C12orf76, C14orf93, C15orf40, C17orf75, C18orf32, C18orf54, C19orf47,
C19orf48P, C19orf53, C1GALT1, C1GALT1C1, C1orf105, C1orf116, C1orf159, C1orf21, C1orf52, C1orf74, C1QTNF6, C2CD5, C2orf68, C3orf38, C4orf33, C4orf36, C4orf46, C5AR1, C5AR2, C5orf34, C6orf141, C6orf52, C6orf62, C6orf89, C7orf25,
C8G, C8orf76, C9orf43, C9orf72, C9orf85, CA11, CA12, CA13, CA2, CAAP1, CAB39L, CABLES1, CABLES2, CACNA2D4, CACNB3, CACUL1, CACYBP, CADPS2, CALB1, CALHM3, CALHM5, CALM1, CALM2, CALM3, CALR,
CAMK2D, CAMP, CAND1, CANT1, CAP2, CAPN1, CAPN13, CAPN8, CAPN9, CAPNS1, CAPS, CAPS2, CAPZA2, CARD14, CARD19, CARD8, CARINH, CARS2, CASKIN2, CASP7, CASP8, CASP9, CASTOR3P, CASZ1, CATSPERG,
CBFA2T2, CBLB, CBR1, CCAR2, CCDC106, CCDC121, CCDC122, CCDC137, CCDC14, CCDC159, CCDC171, CCDC175, CCDC183, CCDC191, CCDC192, CCDC57, CCDC59, CCDC6, CCDC71L, CCDC82, CCDC83, CCDC85C, CCDC86, CCDC9, CCDC90B,
CCN1, CCN2, CCN5, CCNC, CCND1, CCND3, CCNDBP1, CCNI, CCNL1, CCNL2, CCNO, CCNP, CCNT1, CCNT2, CCP110, CCR3, CCT3, CCT4, CCT7, CCT8, CCZ1B, CD22, CD274, CD2AP, CD37,
CD55, CD59, CD81, CD8A, CDAN1, CDC123, CDC16, CDC20, CDC27, CDC34, CDC37L1, CDC42, CDC42EP1, CDC42EP4, CDC50B, CDC5L, CDCA2, CDCA4, CDCA5, CDH26, CDIP1, CDIPT, CDK1, CDK11A, CDK12,
CDK20, CDK5RAP1, CDK5RAP2, CDK5RAP3, CDKL3, CDKN1A, CDKN2A, CDKN2C, CDKN2D, CDS1, CEACAM19, CEBPZ, CEBPZOS, CELF1, CELF3, CELSR1, CELSR2, CELSR3, CEMIP2, CEMP1, CENPC, CENPE, CENPK, CENPQ, CENPU,
CENPW, CEP120, CEP15, CEP162, CEP170B, CEP295, CEP350, CEP57L1, CEP63, CEP70, CEP89, CERS4, CETN2, CFAP20, CFAP206, CFAP298, CFAP298-TCP10L, CFAP418, CFAP45, CFDP1, CFL1, CFLAR, CGGBP1, CGRRF1, CHAD,
CHCHD2, CHD2, CHD3, CHD8, CHEK1, CHERP, CHFR, CHLSN, CHMP1B, CHMP2A, CHMP2B, CHMP3, CHMP4A, CHN1, CHPF, CHPT1, CHRAC1, CHST12, CHTF18, CHURC1, CHURC1-FNTB, CIC, CILK1, CIMIP5, CIP2A,
CISD1, CIT, CITED2, CIZ1, CKAP2, CKAP2L, CKAP5, CKB, CKS2, CLASP1, CLCC1, CLCF1, CLCN3, CLCN4, CLCN6, CLDN12, CLDN4, CLDN6, CLHC1, CLIC3, CLIP1, CLIP4, CLN6, CLNK, CLNS1A,
CLP1, CLPTM1, CLTA, CLUH, CMSS1, CMTR1, CNBD2, CNEP1R1, CNIH4, CNKSR3, CNNM2, CNNM4, CNTNAP2, CNTRL, COA1, COA4, COA6, COASY, COBLL1, COG3, COG8, COIL, COL12A1, COL18A1, COLGALT1,
COMMD1, COMMD2, COMMD4, COMMD5, COMMD9, COMT, COMTD1, COPA, COPS2, COPS4, COPS7A, COPS7B, COPS8, COQ2, COQ3, COQ6, COQ8B, CORO2A, COX16, COX20, COX7A2, COX8A, CP, CPNE8, CPOX,
CPPED1, CPS1, CPSF1, CPSF3, CPSF4, CPT1A, CPT2, CRACDL, CRBN, CREB1, CREB3L4, CREBZF, CRHR1, CRIP2, CRIPAK, CRKL, CRLS1, CRTC2, CRYBG1, CRYBG2, CRYZ, CS, CSAD, CSDE1, CSKMT,
CSNK1A1, CSRNP2, CSTF1, CSTF3, CT62, CTDSP1, CTNNB1, CTNNBL1, CTNND2, CTNS, CTSA, CTSB, CTSD, CTSF, CTSH, CUEDC1, CUEDC2, CUL2, CUL3, CUL4B, CUL7, CUX1, CWC27, CWF19L1, CYB561D1,
CYB5B, CYB5R4, CYCS, CYP19A1, CYP20A1, CYP2R1, CYP3A43, CYP4B1, CYP4F3, CYP4F8, CYREN, CYSRT1, DAAM1, DAB1, DAB2IP, DAGLB, DALRD3, DAND5, DAPK3, DARS1, DAZAP1, DBF4, DBNDD1, DBNL, DBP,
DCAF13, DCAF16, DCAKD, DCDC2, DCDC2B, DCLRE1B, DCP1A, DCP1B, DCPH1, DCTN1, DCTN5, DCTN6, DCTPP1, DDAH2, DDB1, DDB2, DDIAS, DDIT4, DDX1, DDX10, DDX18, DDX19A, DDX27, DDX39A, DDX41,
DDX46, DDX47, DDX5, DDX59, DECR1, DEDD, DEF6, DEGS2, DELE1, DEMA1, DENND1B, DENND3, DENND4A, DENND4B, DEPP1, DERL2, DET1, DFFA, DGAT1, DGAT2, DGKA, DGLUCY, DGUOK, DHCR7, DHDDS,
DHFR2, DHODH, DHPS, DHRS12, DHTKD1, DHX16, DHX33, DHX40, DHX57, DHX8, DIAPH1, DIAPH3, DICER1, DIPK2A, DIS3, DIS3L2, DIXDC1, DKK1, DKKL1, DLC1, DLG2, DLG5, DLGAP4, DLST, DLX4,
DLX5, DMAC2, DMAC2L, DMAP1, DMPK, DMRT2, DNAAF1, DNAAF10, DNAAF11, DNAAF5, DNAAF6, DNAH11, DNAH2, DNAH3, DNAH7, DNAI1, DNAI4, DNAJA4, DNAJB1, DNAJB12, DNAJC11, DNAJC14, DNAJC16, DNAJC17, DNAJC19,
DNAJC2, DNAJC22, DNAJC24, DNAJC25, DNAJC25-GNG10, DNAJC27, DNAJC5B, DNASE1, DNASE1L2, DNASE2, DNLZ, DNM1L, DNMBP, DNMT1, DNPEP, DNTTIP2, DOCK11, DOCK4, DOK7, DOP1A, DOP1B, DPAGT1, DPF2, DPH1, DPM2,
DPP3, DPP8, DPP9, DPY19L4, DPY30, DR1, DRAP1, DRG2, DST, DSTN, DSTYK, DTD1, DTL, DTNA, DUS2, DUSP1, DUSP16, DUSP23, DUSP6, DUSP8, DVL2, DYNC2I1, DYNC2I2, DYNLL2, DYNLRB2,
DYNLT2, DYNLT3, DYRK1A, DYSF, DZANK1, DZIP3, E2F2, E2F3, E2F4, E2F6, E2F8, EAF1, EBAG9, EBPL, ECE1, ECE2, ECH1, ECHDC1, ECI1, EDEM1, EEF1AKMT3, EEF1AKMT4, EEF1AKMT4-ECE2, EEF1E1, EEF1E1-BLOC1S5,
EEFSEC, EFCAB11, EFCAB14, EFCAB7, EFHC1, EFHD1, EFNA3, EHBP1, EHD1, EHD2, EHD4, EHMT1, EID2, EIF1AD, EIF1B, EIF2AK2, EIF2AK4, EIF2B1, EIF2B3, EIF2B4, EIF2B5, EIF2D, EIF2S3, EIF3B, EIF3E,
EIF3F, EIF3G, EIF3I, EIF3M, EIF4A1, EIF4A2, EIF4A3, EIF4EBP3, EIF4G1, EIF4G2, EIF5, EIF5A2, EIPR1, ELAPOR1, ELF1, ELF2, ELF3, ELF5, ELK4, ELMOD3, ELOVL5, ELP3, EMC3, EMC6, EMC7,
EMD, EML1, EML2, EML6, ENAH, ENC1, ENO1, ENOSF1, ENPP3, ENPP5, EPB41L2, EPB41L4B, EPB41L5, EPCAM, EPHA1, EPHA4, EPHB4, EPM2AIP1, EPN1, EPN2, EPN3, EPOR, EPRS1, EPS15, EPS8,
EPS8L1, ERBB2, ERBB3, ERBIN, ERC1, ERCC1, ERCC5, ERCC6L2, ERGIC1, ERGIC2, ERI2, ERLEC1, ERLIN2, ERLN, ERMARD, ERP27, ESCO1, ESF1, ESR1, ESR2, ESRP1, ESRP2, ESYT1, ESYT3, ETAA1,
ETF1, ETFA, ETFBKMT, ETFDH, ETV1, ETV6, EVL, EVPL, EVPLL, EXD2, EXD3, EXO5, EXOC3L4, EXOC5, EXOG, EXOSC3, EXOSC6, EXOSC8, EXOSC9, EXPH5, FAAH2, FAAP20, FAAP24, FADS1, FAF1,
FAHD1, FAM114A2, FAM117A, FAM117B, FAM133B, FAM135A, FAM13A, FAM156A, FAM162A, FAM171B, FAM174B, FAM178B, FAM204A, FAM217B, FAM220A, FAM228B, FAM234B, FAM3A, FAM3C, FAM43A, FAM47E, FAM50B, FAM8A1, FAN1, FANCD2,
FANCL, FASTKD3, FASTKD4, FASTKD5, FAU, FBXL12, FBXL17, FBXL5, FBXL8, FBXO16, FBXO22, FBXO24, FBXO27, FBXO28, FBXO30, FBXO31, FBXO32, FBXO34, FBXO36, FBXO38, FBXW5, FBXW7, FCHSD1, FDFT1, FEM1B,
FEM1C, FER, FEZ2, FHIP1A, FILIP1L, FIRRM, FKBP14, FKBP2, FKBP4, FKBP9, FKBPL, FKTN, FLAD1, FLNA, FLOT1, FLRT3, FLT3LG, FMN1, FMO4, FNDC11, FNDC3B, FNIP2, FNTA, FOSL1, FOXA1,
FOXJ3, FOXK2, FOXN2, FOXN3, FPR1, FRA10AC1, FRAT1, FREM2, FRG1, FRMD4B, FRMD6, FRRS1, FRS2, FRS3, FRY, FSIP1, FSTL5, FUCA2, FUNDC2, FURIN, FUT8, FUZ, FXR1, FZD1, FZD2,
FZD6, G2E3, G3BP1, G3BP2, GABARAP, GABPA, GALK2, GALNS, GALNT10, GAN, GANAB, GART, GAS2L1, GATA3, GATAD1, GATAD2A, GATAD2B, GATB, GATC, GBA1, GCC2, GCDH, GCLC, GCNT2, GDF15,
GDF9, GEMIN2, GEMIN6, GET1, GFI1B, GFM1, GFM2, GFPT2, GFRA1, GGA1, GGCX, GHDC, GHITM, GIGYF2, GIN1, GINS1, GINS3, GIPC1, GJB3, GKAP1, GLA, GLB1L, GLCCI1, GLCE, GLIPR1L1,
GLMN, GLOD4, GLRA3, GLRX2, GLS, GLS2, GMEB1, GMFB, GMNC, GNAQ, GNB1, GNB2, GOLGA1, GOLGA3, GOLGA4, GOLGA7B, GOLGB1, GOLM2, GOLT1B, GON4L, GORAB, GORASP2, GOSR1, GOSR2, GOT1,
GOT2, GPALPP1, GPATCH2L, GPATCH3, GPATCH4, GPBP1, GPBP1L1, GPC1, GPD1L, GPHN, GPI, GPN1, GPNMB, GPR107, GPR137, GPR146, GPR155, GPR37, GPR87, GPRC5A, GPRC5C, GPS2, GPX8, GRAMD1C, GRB2,
GREB1, GRHL2, GRIPAP1, GRM2, GRSF1, GRWD1, GSDMA, GSK3B, GSTCD, GSTO1, GSTP1, GTF2A1, GTF2A2, GTF2B, GTF2H1, GTF2H3, GTF2H4, GTF2I, GTF3C2, GTF3C3, GTF3C5, GTF3C6, GTPBP10, GTPBP2, GTPBP3,
GTPBP4, GUCD1, GYS1, H1-10, H1-2, H1-3, H1-4, H1-5, H2AC11, H2AC12, H2AC20, H2AC25, H2AC6, H2AX, H2AZ1, H2AZ2, H2BC12, H2BC13, H2BC15, H2BC18, H2BC21, H2BC4, H2BC5, H2BC9, H3-3A,
H3C1, H3C15, H4C1, HACD2, HAGH, HAL, HARS1, HARS2, HAS2, HASPIN, HAUS8, HAX1, HBP1, HDAC5, HDAC7, HDDC3, HDGF, HDGFL3, HEATR1, HEBP2, HECTD2, HECTD3, HEG1, HELB, HELLS,
HELQ, HELZ, HEMK2, HERC1, HERC4, HES1, HEXIM1, HEY2, HEYL, HIBADH, HIBCH, HIC1, HIF1AN, HIKESHI, HINT3, HIPK1, HIRA, HIVEP1, HIVEP3, HJV, HK1, HMCN1, HMG20B, HMGB1, HMGB2,
HMGN1, HMGN3, HMGN5, HMGXB4, HMOX1, HMOX2, HNMT, HNRNPAB, HNRNPD, HNRNPF, HNRNPH3, HNRNPK, HNRNPL, HNRNPR, HNRNPUL1, HOMEZ, HOOK2, HOXC10, HOXC13, HPN, HPS3, HPS5, HPSE, HRCT1, HROB,
HSD17B12, HSD3B7, HSF2, HSH2D, HSP90AB1, HSP90B1, HSPA1A, HSPA1B, HSPA1L, HSPA9, HSPB1, HSPD1, HSPE1, HSPE1-MOB4, HTATSF1, HTR5A, HUS1, HUWE1, HYCC2, HYKK, IBA57, IBTK, ICA1L, ICAM3, ID1,
ID2, ID3, IDE, IDH1, IDH3A, IDH3B, IDI1, IER2, IER3, IER5, IER5L, IFITM3, IFNAR1, IFRD1, IFT122, IFT25, IFT38, IFT43, IFT56, IGF1R, IGFBP4, IGFBP5, IGFL4, IGFLR1, IGHMBP2,
IGLV9-49, IGSF3, IGSF9, IKBKG, IKZF4, IKZF5, IL13RA1, IL17REL, IL1RN, IL20, IL2RB, IL4R, IL5, ILF3, IMMP2L, IMP3, ING1, ING4, ING5, INHA, INO80, INO80B, INO80B-WBP1, INO80C, INPP4B,
INTS1, INTS10, INTS12, INTS14, INTS4, INTS5, INTS6, INTS6L, INTU, IP6K2, IPO11, IPO4, IQANK1, IQCH, IQCK, IQSEC1, IREB2, IRF2BP2, IRF2BPL, IRF9, IRS1, ISG20, ISLR2, IST1, ITGA3,
ITGAE, ITGAV, ITGB1, ITGB1BP1, ITGB3BP, ITGB5, ITPKB, ITPR1, ITPR2, IVNS1ABP, JADE1, JMJD1C, JMJD4, JMJD6, JOSD1, JOSD2, JPT1, JRK, JRKL, JUNB, JUND, JUP, KANSL1L, KANSL2, KANSL3,
KANTR, KAT2B, KAT6A, KAT6B, KAT7, KBTBD4, KBTBD6, KCNG3, KCNIP2, KCNJ11, KCNJ13, KCNK1, KCTD10, KCTD15, KCTD5, KCTD9, KDM1A, KDM3A, KDM3B, KDM5A, KDM5B, KDM5C, KDM6B, KDSR, KEAP1,
KGD4, KHDRBS1, KIAA0825, KIAA1143, KIAA1217, KIF15, KIF16B, KIF20B, KIF23, KIF27, KIF2C, KIF3B, KIFAP3, KITLG, KLC1, KLF3, KLHDC10, KLHDC3, KLHDC9, KLHL20, KLHL9, KLK6, KLRG1, KLRG2, KMT2C,
KMT2E, KMT5B, KNTC1, KPNA2, KPNA4, KPNA7, KPNB1, KRABD2, KRI1, KRR1, KRT15, KRT18, KRT19, KRT23, KRT7, KRT8, KRT80, KRTAP3-1, KRTCAP2, KTI12, KYAT1, LACC1, LACTB, LACTB2, LAMTOR2,
LAMTOR3, LAMTOR5, LANCL1, LARP1, LARP7, LARS2, LAS1L, LBHD1, LDAH, LDB1, LDHA, LDHD, LDLR, LDLRAD4, LEMD3, LEO1, LFNG, LGALS3BP, LGALS8, LGI1, LHFPL4, LIMA1, LIMD1, LIMS1, LIN37,
LIN54, LIN7C, LIPH, LITAF, LLGL2, LLPH, LMBR1, LMBRD1, LMCD1, LMNA, LMX1B, LNPEP, LNX1, LNX2, LOC645967, LPAR6, LPCAT4, LPIN1, LPP, LPXN, LRATD2, LRCH4, LRIF1, LRIG1, LRIG2,
LRIG3, LRP10, LRP12, LRP6, LRRC1, LRRC40, LRRC41, LRRC42, LRRC46, LRRC4C, LRRC59, LRRC8A, LRRC8E, LRRFIP2, LRRTM3, LRSAM1, LSG1, LSM1, LSM5, LSM6, LSM8, LTBP1, LTBP3, LTBP4, LTBR,
LTV1, LY6D, LY6E, LYPD1, LYPD3, LYPD6, LYRM7, LYSMD1, LZTFL1, M6PR, MAB21L3, MACC1, MACROD1, MAGED1, MAGED2, MAGEF1, MAGI1, MAGT1, MAIP1, MALL, MALRD1, MALSU1, MAML3, MAN1A2, MAN2C1,
MANBAL, MAOA, MAP1LC3B, MAP2K3, MAP3K11, MAP3K13, MAP3K20, MAP3K7, MAPK10, MAPK14, MAPK1IP1L, MAPK6, MAPK8, MAPKAP1, MAPKBP1, MARCHF10, MARCHF7, MARVELD2, MAST4, MASTL, MATR3, MAZ, MB, MBD2, MBIP,
MBLAC1, MBOAT7, MBTD1, MBTPS2, MCAT, MCCC1, MCCC2, MCEE, MCF2L, MCF2L2, MCL1, MCM10, MCM2, MCM3AP, MCM4, MCM7, MCOLN1, MCRIP2, MCRS1, MCTS1, MDC1, MDH1, MDH2, MDM2, MDM4,
MDN1, MDP1, MEA1, MECR, MED10, MED13, MED16, MED18, MED20, MED22, MED23, MED29, MED4, MED6, MEF2A, MEF2B, MEF2D, MEIG1, MEIS1, MEIS2, MEMO1, MESP1, MEST, MET, METAP1,
METTL1, METTL13, METTL15, METTL16, METTL17, METTL18, METTL23, METTL25, METTL26, METTL2A, METTL2B, METTL3, METTL6, METTL9, MEX3B, MFAP1, MFAP3, MFAP3L, MFAP4, MFN1, MFSD1, MFSD12, MFSD6, MFSD8, MGAT4A,
MGAT5, MGP, MGRN1, MGST1, MGST3, MIA3, MICAL3, MICB, MICOS10, MICOS10-NBL1, MICU1, MICU2, MIDEAS, MIDN, MIGA1, MINDY1, MINDY3, MIOS, MIPEP, MIR9-1HG, MIS12, MISFA, MISP, MITD1, MIX23,
MKRN1, MKRN2, MKS1, MLEC, MLH1, MLKL, MLLT3, MLPH, MMADHC, MME, MMP16, MMS22L, MMUT, MNAT1, MNT, MOB4, MORC2, MORC3, MORF4L2, MORN2, MOV10, MPHOSPH10, MPHOSPH9, MPIG6B, MPLKIP,
MPND, MPZL2, MRE11, MREG, MRI1, MRM1, MRM3, MRPL1, MRPL10, MRPL12, MRPL16, MRPL19, MRPL21, MRPL24, MRPL28, MRPL3, MRPL30, MRPL33, MRPL34, MRPL36, MRPL38, MRPL39, MRPL40, MRPL44, MRPL45,
MRPL46, MRPL48, MRPL49, MRPL50, MRPL51, MRPL53, MRPL57, MRPL58, MRPS10, MRPS14, MRPS15, MRPS16, MRPS18C, MRPS21, MRPS23, MRPS27, MRPS28, MRPS30, MRPS31, MRPS33, MRS2, MSANTD3, MSRB2, MST1R, MSTO1,
MSX2, MT1F, MT2A, MTA1, MTA2, MTERF1, MTERF2, MTERF4, MTF1, MTF2, MTFR2, MTG2, MTHFD2, MTHFD2L, MTHFR, MTIF2, MTMR11, MTMR12, MTMR14, MTMR4, MTPAP, MTPN, MTRFR, MTRR, MTUS1,
MUC5B, MUS81, MVB12A, MXD1, MYC, MYCBP2, MYD88, MYEOV, MYL12B, MYL6, MYL6B, MYLK, MYNN, MYO16, MYO18A, MYO6, MYO9B, MYOF, MYPOP, MZF1, MZT2A, MZT2B, NAA20, NAA35, NAALADL2,
NAB2, NABP1, NABP2, NACA, NADK, NADK2, NADSYN1, NAGA, NAGK, NAMPT, NANP, NAPA, NAPRT, NAT10, NAT9, NAV2, NBAS, NBN, NBPF11, NBPF12, NCAM2, NCAPD2, NCAPG, NCBP1, NCBP2
